Organism: Caenorhabditis elegans
Source: Alliance of Genome Resources curated wild-type expression

Genes expressed here (1):
- sem-2 (Transcription factor sem-2): (Nematoda Life Stage, in situ reporter) PMID:21307099

Structure: M.vlpaapa nucleus
nucleus of pedigree M.vlpaapa
Identifier: WBbt:0002213
Parent terms: is a continuant; is a nucleus; is a Nucleus; part of M.vlpaapa
